Gene set: h6pd
Species: Homo sapiens
Database: Harmonizome dataset GeneRIF Biological Term Annotations
Description: hexose-6-phosphate dehydrogenase (glucose 1-dehydrogenase). There are 2 forms of glucose-6-phosphate dehydrogenase. G form is X-linked and H form, encoded by this gene, is autosomally linked. This H form shows activity with other hexose-6-phosphates, especially galactose-6-phosphate, whereas the G form is specific for glucose-6-phosphate. Both forms are present in most tissues, but H form is not found in red cells. [provided by RefSeq, Jul 2008] (NCBI Entrez Gene Database, 9563)
Set type: biological term
Association: gene-biological term associations from literature-supported statements describing functions of genes
Measurement: association by literature curation

Genes (3):
H6PD, NR3C1, EP300
